# PMC6308911-mmc1.xlsx-ENCODE IR IGH NGH-Unnamed 39 INSR

Organism: Homo sapiens
Source: Enrichr library Rummagene kinases
Set type: gene sets mined from supplementary tables of open-access papers
Resource: https://rummagene.com/

Genes (24):
- ACAN (aggrecan)
- ACVR2A (activin A receptor type 2A)
- B4GALT6 (beta-1,4-galactosyltransferase 6)
- CD1D (CD1d molecule)
- COL7A1 (collagen type VII alpha 1 chain)
- CYP7B1 (cytochrome P450 family 7 subfamily B member 1)
- EEF1A2 (eukaryotic translation elongation factor 1 alpha 2)
- EFS (embryonal Fyn-associated substrate)
- FOXC2 (forkhead box C2)
- GLIS1 (GLIS family zinc finger 1)
- GPRC5C (G protein-coupled receptor class C group 5 member C)
- KIT (KIT proto-oncogene, receptor tyrosine kinase)
- L3MBTL1 (L3MBTL histone methyl-lysine binding protein 1)
- LRFN4 (leucine rich repeat and fibronectin type III domain containing 4)
- MAF (MAF bZIP transcription factor)
- MMP17 (matrix metallopeptidase 17)
- RAMP1 (receptor activity modifying protein 1)
- RGCC (regulator of cell cycle)
- SDK1 (sidekick cell adhesion molecule 1)
- SFRP2 (secreted frizzled related protein 2)
- SFRP4 (secreted frizzled related protein 4)
- SLCO4C1 (solute carrier organic anion transporter family member 4C1)
- TLR3 (toll like receptor 3)
- UTP20 (UTP20 small subunit processome component)

Study: PMC6308911
